Organism: Homo sapiens
Source: miEAA, miRPathDB GO Biological process mature

microRNAs (2):
hsa-miR-34a-5p hsa-miR-663a

microRNA set: positive regulation of synaptic plasticity
